positive regulation of gene expression (GO:0010628)
Caenorhabditis elegans, WormEnrichr library GO Biological Process GeneRIF Predicted zscore

Set type: genes predicted for the term from their co-expression with genes already linked to it

Genes (200):
adm-2, hlb-1, mnk-1, hecd-1, nurf-1, sma-1, rhgf-3, Y39G10AR.11, bris-1, set-19, kal-1, K10C3.4, dys-1, siah-1, unc-14, dep-1, rbc-1, unc-33, camt-1, tln-1, ddr-2, kpc-1, R04E5.8, egl-46, F26F12.3,
magi-1, ptp-3, chts-1, ZK287.1, syg-2, F39C12.1, frm-2, let-765, W06H8.6, lrp-2, klc-2, F25F8.1, fnip-2, fmil-1, tol-1, rga-9, chd-7, jac-1, unc-83, pis-1, ten-1, frm-7, lron-11, ddr-1, rpm-1,
egl-30, etr-1, B0198.3, zfp-1, unc-5, hda-4, sax-3, dgn-1, par-1, tps-1, unc-34, daf-3, vab-1, osg-1, sea-2, csk-1, dpy-21, F32D1.3, ssl-1, lin-14, F07C6.4, frl-1, smp-1, rsf-1, pry-1,
nhx-4, Y17G7B.21, set-16, egl-10, ZC443.3, bam-2, pqn-87, bed-2, rig-1, hpo-11, shn-1, spc-1, W03G11.4, unc-73, zfh-2, C14A11.2, fmi-1, mel-11, ncam-1, daf-1, K02A6.3, daf-2, hif-1, gei-8, egl-44,
exc-7, K09F5.6, wdfy-3, gogo-1, nlr-1, din-1, dnbp-1, miz-1, ajm-1, F10G8.8, F28C1.3, unc-70, tub-2, slo-1, vps-50, F33G12.6, vab-10, lst-6, cdh-3, daf-8, ttyh-1, ttx-1, vhp-1, rpi-2, unc-16,
rin-1, cank-26, let-526, scd-1, toca-1, fln-2, grdn-1, ceh-6, gid-7, phkb-1, mtm-5, hmr-1, toe-4, vab-3, B0353.1, unc-53, unc-44, aat-3, F40B5.2, nhl-2, nhr-119, mig-10, Y75B8A.6, Y43F8C.3, pqn-80,
unc-51, lin-17, plx-2, C17H11.6, dip-2, crb-1, gck-4, ptp-1, cnt-2, ced-1, mig-38, lrch-1, F47G4.4, sma-9, frm-5.1, ldb-1, atgp-1, tbc-14, lgl-1, cbp-1, sup-37, syg-1, Y50D7A.8, pqn-41, plx-1,
lin-59, afd-1, F46H5.4, gid-2, zag-1, aakg-1, daf-19, dlg-1, zoo-1, Y71H2B.8, egl-27, pac-1, sam-10, cyk-1, aex-3, T28B8.1, madd-2, syd-2, rbc-2, myrf-2, lrk-1, cdh-1, ephx-1, Y64G10A.7, C06B8.7
